# N-acetylglucosamine-6-phosphate deacetylase activity

Organism: Sus scrofa
Source: Gene Ontology annotations
Aspect: molecular function
Evidence codes: IBA biological aspect of ancestor; IEA electronic annotation

Catalysis of the reaction: H2O + N-acetyl-D-glucosamine 6-phosphate = acetate + D-glucosamine 6-phosphate.

Genes annotated directly (1):
- AMDHD2 (amidohydrolase domain containing 2): enables, IEA; IBA

Identifier: GO:0008448
Parent terms: is a hydrolase activity, acting on carbon-nitrogen (but not peptide) bonds, in linear amides; is a deacetylase activity
